GO term: positive regulation of locomotion
Species: Caenorhabditis elegans
Database: Gene Ontology annotations
Description: Any process that activates or increases the frequency, rate or extent of locomotion of a cell or organism.
Identifier: GO:0040017
Synonyms: up regulation of locomotion; up-regulation of locomotion; upregulation of locomotion
Parent terms: is a regulation of locomotion; is a positive regulation of biological process
Regulates: positively regulates locomotion
Child terms with annotated genes: positive regulation of chemotaxis (12); positive regulation of locomotion involved in locomotory behavior (20); positive regulation of forward locomotion (2); positive regulation of backward locomotion (4); positive regulation of cell motility (33)
Aspect: biological process
Evidence codes: IDA direct assay; IEA electronic annotation; IGI genetic interaction; IMP mutant phenotype

Genes annotated directly (52):
- acy-1 (adenylate cyclase): involved in, IMP PMID:15489511
- aex-5 (Endoprotease aex-5): involved in, IGI with fat-1 PMID:25849533
- calf-1 (CAlcium channel Localization Factor): involved in, IMP PMID:19718034
- ccb-1 (Guanylate kinase/L-type calcium channel beta subunit domain-containing protein): involved in, IMP PMID:21878625
- dgn-1 (Dystroglycan 1): involved in, IMP PMID:22051349
- dyb-1 (Dystrobrevin-1): involved in, IMP PMID:12062255
- dyc-1 (Dystrophin-like protein 1): involved in, IMP PMID:10996789
- dys-1 (Dystrophin;Dystrophin-1): involved in, IMP PMID:9933302
- ebax-1 (SWIM-type domain-containing protein): involved in, IMP PMID:24012004
- egl-10 (Regulator of G-protein signaling egl-10): involved in, IMP PMID:15378064; IMP PMID:8548815
- egl-19 (Voltage-dependent L-type calcium channel subunit alpha): involved in, IGI with unc-89 PMID:22768340
- egl-8 (1-phosphatidylinositol 4,5-bisphosphate phosphodiesterase;1-phosphatidylinositol 4,5-bisphosphate phosphodiesterase beta egl-8;Phosphoinositide phospholipase C): involved in, IMP PMID:15378064
- epi-1 (Laminin-like protein epi-1): involved in, IMP PMID:22051349; IEA
- fat-1 (Omega-3 fatty acid desaturase fat-1): involved in, IGI with aex-5 PMID:25849533; IMP PMID:25849533
- fbl-1 (Fibulin-1): involved in, IMP PMID:22051349
- grk-2 (G protein-coupled receptor kinase 2): involved in, IMP PMID:28968387
- hlb-1 (Liprin-beta homolog): involved in, IMP PMID:19290026
- ilc-17.1 (Interleukin cytokine-related protein 17.1): involved in, IMP PMID:28099418
- ilcr-1 (Interleukin cytokine receptor-related protein 1): involved in, IMP PMID:28099418
- ilcr-2 (Interleukin cytokine receptor-related protein 2): involved in, IMP PMID:28099418
- lam-1 (Laminin subunit beta-1): involved in, IMP PMID:22051349
- lam-2 (Laminin-like protein lam-2): involved in, IMP PMID:22051349; IEA
- lrp-1 (Low-density lipoprotein receptor-related protein): involved in, IMP PMID:9876188
- mca-3 (Calcium-transporting ATPase): involved in, IMP PMID:17343680
- molo-1 (MOLO1 domain-containing protein): involved in, IDA PMID:22922783
- nca-2 (Ion transport domain-containing protein): involved in, IGI with unc-77 PMID:18336069
- par-4 (Serine/threonine-protein kinase par-4): involved in, IMP PMID:18408008
- pat-2 (Integrin alpha pat-2): involved in, IMP PMID:22051349; IMP PMID:22253611
- pat-3 (Integrin beta pat-3): involved in, IMP PMID:22051349; IMP PMID:22253611
- pat-4 (Integrin-linked protein kinase homolog pat-4): involved in, IMP PMID:22253611
- pat-6 (Paralyzed arrest at two-fold protein 6): involved in, IMP PMID:22253611
- rbf-1 (Rabphilin-1): involved in, IGI with ric-4 PMID:11717359; IGI with snb-1 PMID:11717359; IGI with unc-64 PMID:11717359; IMP PMID:11717359
- rho-1 (Ras-like GTP-binding protein rhoA): involved in, IMP PMID:16391233
- ric-7 (CRAL-TRIO domain-containing protein;DUF1336 domain-containing protein;uncharacterized protein): involved in, IMP PMID:22275875
- sand-1 (Vacuolar fusion protein MON1 homolog): involved in, IMP PMID:17203072
- snf-6 (Sodium-dependent acetylcholine transporter): involved in, IMP PMID:15318222
- spd-1 (Protein regulator of cytokinesis 1): involved in, IMP PMID:9649522
- stn-1 (Syntrophin-1): involved in, IMP PMID:14499607
- unc-112 (Protein unc-112): involved in, IMP PMID:22253611
- unc-22 (Twitchin;non-specific serine/threonine protein kinase): involved in, IGI with unc-89 PMID:22768340; IEA
- unc-36 (Voltage-dependent calcium channel unc-36): involved in, IMP PMID:21878625
- unc-39 (Homeobox protein unc-39): involved in, IMP PMID:15282156
- unc-41 (Putative stoned B-like protein): involved in, IMP PMID:18166656
- unc-5 (Netrin receptor unc-5): involved in, IMP PMID:12435363; IMP PMID:1384987
- unc-52 (Basement membrane proteoglycan;Basement membrane-specific heparan sulfate proteoglycan core protein;Ig-like domain-containing protein): involved in, IMP PMID:22051349; IMP PMID:22253611
- unc-79 (Uncoordinated protein 79): involved in, IGI with nca-2 PMID:18336069; IGI with unc-77 PMID:18336069; IMP PMID:31690562
- unc-80 (Protein unc-80): involved in, IGI with unc-77 PMID:18336069; IMP PMID:31690562
- unc-89 (Muscle M-line assembly protein unc-89): involved in, IGI with unc-22 PMID:22768340; IGI with egl-19 PMID:22768340; IEA
- unc-9 (Innexin;Innexin unc-9): involved in, IMP PMID:33238150
- unc-97 (LIM domain-containing protein unc-97): involved in, IMP PMID:22253611
- vav-1 (Protein vav;Protein vav-1): involved in, IMP PMID:22768340
- zmp-2 (Matrix metalloproteinase-B): involved in, IMP PMID:20600277

Further genes annotated to more specific terms (65):
adr-1, adr-2, akt-1, akt-2, bar-1, bro-1, cacn-1, ced-1, ced-10, ced-12, ced-2, ced-6, ced-7, cfap-20, cfz-2, che-1, clec-41, cwn-1, cwn-2, daf-18, dat-1, deg-3, dop-2, eat-2, eat-4,
egl-20, egl-21, egl-3, egl-4, eipr-1, glr-1, gsk-3, hlh-12, hlh-2, ina-1, lin-10, lin-18, lin-44, mab-20, mig-1, mig-13, mom-2, mom-5, odr-8, osm-5, pkc-1, plc-3, pvf-1, rig-6, rnt-1,
rund-1, smp-1, smp-2, snf-10, unc-29, unc-38, unc-53, unc-63, usp-46, vps-50, vps-51, vps-52, vps-53, wdr-20, wdr-48
